Relations of Homo sapiens GABRA6 in MSigDB transcription factor motif sets, through Pathway Commons

GABRA6 has its expression controlled by ALX1; CBFA2T2; CBFA2T3; CUX1; NF1; PGR; RUNX1; TAL1; TCF3; TCF4; TRAF4; ZEB1.